# HOXC12 (homeobox C12)

Organism: Homo sapiens
Source: ChEA3, GTEx co-expression library
Content: the 300 genes whose expression follows the factor's most closely across GTEx samples

Co-expressed genes (300):
HOXC11, HOTAIR, HOXC13-AS, XG, SERPINA12, KPLCE, KPRP, CDSN, EGFR, ALOXE3, ALOX12B, RNF227, TMEM45A, DLX3, LCE2B, SERPINB8, DMKN, GSDMA, NLRP10, TRIM35, IFFO2, DEGS1, DLX5, ASPRV1, DSC1,
KRT80, ABCA12, LY6G6C, LCE1A, SERPINB7, LORICRIN, DSG1, TGM5, KRT10, THEM5, KRTDAP, POF1B, LCE1C, LCE6A, CTNNBIP1, LCE2C, PSAPL1, ACER1, WFDC5, LCE1B, BPIFC, FLG2, SBSN, RALBP1, IL37,
CASP14, TINCR, CALML5, CLEC2A, LIPM, KLC3, LCE1F, LINC02247, SDR9C7, HS3ST6, FLG, TMPRSS13, ADGRF2P, ETV3, TUFT1, GJB4, TLCD3A, LCE2A, POU2F3, NKPD1, KLK5, IL17RE, EFNA3, FBXO28, AADACL2,
NIPAL4, C6orf15, COL17A1, AHNAK2, LCE5A, PKP1, PNLIPRP3, KRT1, LGALSL, UNC93A, EN1, DSP, GATA3, CLDN1, ACVR2A, GJB3, XKRX, LINC01527, LYPD5, LCE2D, KCNK7, GAN, PERP, LAMB4, HOXC-AS3,
EEF2K, IL38, PLA2G4E, LCE4A, BLMH, RDH12, TMEM86A, LCE1D, FOXN1, SLC46A2, IDE, LCE1E, TREX2, DSC3, IGFL3, LGALS7, TNS4, IL36B, KRT23, KRT2, ADGRF4, SACK1G, LONRF1, CYP4F22, IL36RN,
STK24, HELT, BICD2, TFAP2A, PPP1R13L, RORA, KLF4, ANKRD35, LYPD6B, ZNF750, SERPINB5, KLRF2, PLA2G4F, HOXC4, LRP4-AS1, SPTLC3, RNF39, PLA2G2F, LIPK, GPNMB, SNX21, LINC00681, SLC39A2, KLK7, SLC10A6,
FANCE, ELOVL4, ATP6V1C2, FGF22, HOXC13, RNH1, SLC35F2, IGFL2, METRNL, HOXC-AS2, CENPP, PARD6G, IL20RB, HR, CA6, DCD, MYCBP2, ABHD12B, TRIM29, PIGC, SP6, C5orf46, ATP7A, PNPLA1, HOPX,
DLX4, IL36R, CD44, NECTIN4, EPHB3, EXPH5, LINC00640, SPPL3, CASZ1, CERS3, GAL3ST4, NOTCH3, AJUBA, MLIP-IT1, SDR42E1, SACK1C, MLANA, FOXN3, INKA1, BNIPL, NOTCH2, EPHX3, SPTSSB, IL20RA, TRAF3IP2,
CDHR1, KRT77, JUP, TYR, NR1D1, PLA2G4E-AS1, KRT14, SACK1B, TP63, PGRMC2, UGT3A2, TMEM43, LINC01805, DAPL1, GNB4, MED13L, SAPCD1, FAM110A, ACVR1B, EDDM13, RPLP1, JAG1, C3orf52, SERPINB12, DNASE1L2,
CDCA4, TMTC3, CDYL, DEGS2, TRPM1, AVPI1, EFNA4, HOXA9, TFAP2C, PROKR1, LINC01550, GNG12, TET3, KLF8, PRRX2, MYCL, HOXC6, HOXC-AS1, CAMSAP3, CD207, TENT5B, OXGR1, DNMBP, ACAD9, LINC02017,
CTTNBP2NL, RARG, LDAF1, GJB5, NXPH4, VPS13D, RAPGEFL1, CARD14, CCL27, BARD1, PGLYRP4, AGAP2-AS1, CAPNS2, LINC02518, PTPN13, PGLYRP3, ATXN3, LRIG3, SUFU, STARD5, SMAD5-AS1, IRF6, ANKFN1, CWH43, EFNA5,
WNT3, APPL2, ELL3, RRAGC, CD1A, OR10A3, RTCB, C2CD4D, MMP14, LINC01254, ZNF416, KDSR, DCT, LINC00592, BTBD16, FBXO42, SIK1, WNT16, LRRC8E, LAMTOR4, CXCL14, RPS6KB2, CNOT2, SPINT3, GNAI3
